Organism: Rattus norvegicus
Source: Gene Ontology annotations
Aspect: biological process
Evidence codes: IEA electronic annotation; ISO sequence orthology

Genes annotated directly (1):
- Shank1 (SH3 and multiple ankyrin repeat domains 1): involved in, IEA; ISO

GO term: determination of affect
Any process in which an emotional response is associated with a particular sensory stimulation.
Identifier: GO:0050894
Parent terms: is a sensory processing
